Gene list: TCF20
Species: Homo sapiens
Database: Enrichr library Enrichr Submissions TF-Gene Coocurrence
Set type: genes that most often occur with a transcription factor in gene lists submitted by users
Resource: http://amp.pharm.mssm.edu/Enrichr

Genes (299):
KMT2C, MED13L, MLF2, BCLAF1, PKN1, CDK12, GTF2I, CLTC, FOXK1, BPTF, THRAP3, TIAM1, FLNB, ATXN1, ANKRD11, UBR5, MKI67, CHD8, TNRC18, DYNC1H1, KIF1B, POGZ, MAP4, NUFIP2, TNRC6B,
RPRD2, SATB1, ABLIM1, LCOR, ATP2A2, IGF2R, TMPO, PRRC2C, HCFC1, CHD2, ERBIN, UBR4, SIN3A, CHD4, FOXO3, SMARCA2, KAT6B, HHAT, ZFP36L1, CHEK2, CNOT1, EP300, GSE1, AUTS2, MYCBP2,
SLC38A1, TRPS1, DDX17, PXDN, ZMYND8, FAT1, MAST4, HOOK1, PLXNA1, MAPK1, MYO9B, NEDD4L, ACIN1, KMT2A, RAPGEF2, PKP4, IRS2, CUX1, SIPA1L1, MAP1B, CTNND1, IGF1R, LMO7, SMG1, EFNA2,
MYH10, CMIP, DDR2, CACNA1A, EPRS1, BCR, FLNA, PIGU, MYH9, AGAP1, SETD5, SCAF11, WDFY3, BCL11B, SMARCA4, JMJD1C, BRD3, AGO2, MPRIP, APC, PRDM2, HERC2, NIPBL, APP, TPR,
ABHD2, RERE, TRIO, RREB1, NFIC, MSI2, DLGAP4, AHDC1, PABPC1, ATP2B1, ANK3, KHSRP, SORL1, SLC6A6, AHNAK, PITRM1, CHD9, PCM1, ARHGEF12, ZMIZ1, MYO10, PARD3, DLG1, LRP1, TRIP12,
SRCAP, CBX5, GSK3B, KAT6A, KMT2B, TANC2, BHLHE40, ANKRD17, CHD3, CELSR1, MACF1, KIAA1217, PLEC, ARID1A, ARHGAP21, PUM2, PIK3R1, MAP4K4, NFAT5, BIRC6, SETD2, WNK1, PHF3, EIF4G3, CLASP1,
DOCK9, CELF1, AFDN, ARID1B, NCOR1, RBM39, DAB2IP, PRKDC, TCF7L2, ITPR1, ADD3, JARID2, DPYSL2, GIGYF2, SON, TNS3, AFF1, ATP2B4, GATAD2B, TCOF1, ASAP1, SPEN, DYRK1A, ADNP, ARHGAP35,
TNS1, IQSEC1, FASN, PTPRJ, RORA, ST3GAL1, NAV2, NUP153, TRAF3, MEF2D, EGR1, PRG2, HERC1, ZFP36L2, EIF4G1, CHD7, CERS6, ZFHX3, NUMA1, NOTCH2, NUP98, ACACA, NFIA, BAZ1B, TOP2A,
FOXN3, NRIP1, CTNNB1, AHCTF1, TCF4, AURKB, NCOA2, ZNF462, MINK1, PRKCSH, ATRX, TJP2, POLR2A, EP400, NAV1, TLE4, NSD1, NIN, MRTFB, ATF7IP, ILF3, TJP1, RBFOX2, SYNE1, TRRAP,
ASH1L, AKAP13, SPTAN1, MGA, DST, ACTN1, DNMT3A, LRIG1, NCOA6, PUM1, POLR1B, ERC1, BRD4, PRRC2B, UTRN, CREBBP, NFIB, JUN, NF1, SMARCC2, NCOA3, NFIX, RIF1, MYO5A, SRRM2,
MED13, NCOR2, SYNE2, SMAD3, SPTBN1, RAI1, HIPK2, YLPM1, CTDSP2, DIDO1, GPI, TLE3, CADM1, PRRC2A, NSD2, HOOK2, POLR1G, LARP1, SH3PXD2A, MBNL1, HUWE1, PDPK1, LMNB1, FRYL, AFF4,
NUCKS1, BAZ2A, MATR3, HSP90AA1, FOXP1, RSF1, PTP4A3, NOTCH1, BCL11A, FEM1C, HNRNPU, PLXNA2, MRTFA, CHD6, HIVEP2, SMARCC1, PSD3, TBL1XR1, DNPEP, ZBTB20, AKT3, PTPRF, DHX15, SIPA1L3
